nuclear chromatin
Homo sapiens, miEAA, miRPathDB GO Cellular component mature

microRNAs (209):
hsa-let-7a-3p, hsa-let-7b-3p, hsa-let-7c-5p, hsa-let-7f-1-3p, hsa-let-7f-2-3p, hsa-miR-101-3p, hsa-miR-106a-5p, hsa-miR-106b-5p, hsa-miR-10a-3p, hsa-miR-1179, hsa-miR-1181, hsa-miR-1185-1-3p, hsa-miR-1185-2-3p, hsa-miR-1246, hsa-miR-1257, hsa-miR-126-5p, hsa-miR-1277-5p, hsa-miR-130a-3p, hsa-miR-130b-3p, hsa-miR-135a-5p, hsa-miR-135b-5p, hsa-miR-138-5p, hsa-miR-141-3p, hsa-miR-144-3p, hsa-miR-145-5p,
hsa-miR-146a-3p, hsa-miR-153-5p, hsa-miR-155-5p, hsa-miR-17-5p, hsa-miR-181a-5p, hsa-miR-181b-5p, hsa-miR-181c-5p, hsa-miR-181d-5p, hsa-miR-1825, hsa-miR-183-3p, hsa-miR-185-5p, hsa-miR-18a-5p, hsa-miR-18b-5p, hsa-miR-190a-3p, hsa-miR-196b-5p, hsa-miR-199a-5p, hsa-miR-199b-5p, hsa-miR-19a-3p, hsa-miR-19b-1-5p, hsa-miR-19b-2-5p, hsa-miR-19b-3p, hsa-miR-200a-3p, hsa-miR-200a-5p, hsa-miR-200b-3p, hsa-miR-200b-5p,
hsa-miR-200c-3p, hsa-miR-202-3p, hsa-miR-203a-3p, hsa-miR-204-5p, hsa-miR-2052, hsa-miR-206, hsa-miR-20a-5p, hsa-miR-20b-5p, hsa-miR-211-5p, hsa-miR-2110, hsa-miR-218-2-3p, hsa-miR-22-3p, hsa-miR-223-3p, hsa-miR-2277-5p, hsa-miR-23a-3p, hsa-miR-25-3p, hsa-miR-2681-5p, hsa-miR-27a-3p, hsa-miR-27b-3p, hsa-miR-296-3p, hsa-miR-29b-2-5p, hsa-miR-29b-3p, hsa-miR-300, hsa-miR-301a-5p, hsa-miR-301b-5p,
hsa-miR-30b-5p, hsa-miR-30c-5p, hsa-miR-30d-5p, hsa-miR-31-5p, hsa-miR-3117-3p, hsa-miR-3162-3p, hsa-miR-3179, hsa-miR-329-5p, hsa-miR-335-3p, hsa-miR-33a-5p, hsa-miR-34c-5p, hsa-miR-3613-3p, hsa-miR-363-3p, hsa-miR-367-3p, hsa-miR-3685, hsa-miR-3692-3p, hsa-miR-376a-3p, hsa-miR-376b-3p, hsa-miR-378a-3p, hsa-miR-381-3p, hsa-miR-3921, hsa-miR-3924, hsa-miR-3925-3p, hsa-miR-410-3p, hsa-miR-4262,
hsa-miR-4271, hsa-miR-4302, hsa-miR-4325, hsa-miR-4327, hsa-miR-4452, hsa-miR-4487, hsa-miR-449a, hsa-miR-4504, hsa-miR-4653-5p, hsa-miR-4666a-3p, hsa-miR-4668-5p, hsa-miR-4712-5p, hsa-miR-4713-5p, hsa-miR-4725-3p, hsa-miR-4768-3p, hsa-miR-4768-5p, hsa-miR-4778-5p, hsa-miR-4795-3p, hsa-miR-4802-5p, hsa-miR-483-5p, hsa-miR-490-3p, hsa-miR-494-3p, hsa-miR-5011-5p, hsa-miR-510-5p, hsa-miR-513a-5p,
hsa-miR-515-5p, hsa-miR-519a-3p, hsa-miR-519b-3p, hsa-miR-519c-3p, hsa-miR-519d-3p, hsa-miR-519e-5p, hsa-miR-520d-5p, hsa-miR-524-5p, hsa-miR-541-3p, hsa-miR-548aa, hsa-miR-548ac, hsa-miR-548ae-3p, hsa-miR-548ah-3p, hsa-miR-548aj-3p, hsa-miR-548am-3p, hsa-miR-548ap-3p, hsa-miR-548aq-3p, hsa-miR-548as-3p, hsa-miR-548at-3p, hsa-miR-548at-5p, hsa-miR-548ay-3p, hsa-miR-548az-5p, hsa-miR-548bb-3p, hsa-miR-548c-3p, hsa-miR-548h-3p,
hsa-miR-548j-3p, hsa-miR-548l, hsa-miR-548n, hsa-miR-548t-3p, hsa-miR-548t-5p, hsa-miR-548x-3p, hsa-miR-548z, hsa-miR-555, hsa-miR-5571-5p, hsa-miR-5681a, hsa-miR-5681b, hsa-miR-5692a, hsa-miR-5700, hsa-miR-5701, hsa-miR-574-5p, hsa-miR-605-5p, hsa-miR-6083, hsa-miR-618, hsa-miR-619-3p, hsa-miR-624-3p, hsa-miR-629-3p, hsa-miR-629-5p, hsa-miR-6512-5p, hsa-miR-654-5p, hsa-miR-656-3p,
hsa-miR-663a, hsa-miR-6739-5p, hsa-miR-675-3p, hsa-miR-6777-5p, hsa-miR-6780b-5p, hsa-miR-6781-5p, hsa-miR-6786-3p, hsa-miR-6809-3p, hsa-miR-6810-5p, hsa-miR-6814-3p, hsa-miR-6816-5p, hsa-miR-6820-5p, hsa-miR-6826-5p, hsa-miR-6830-5p, hsa-miR-6832-3p, hsa-miR-6833-3p, hsa-miR-6845-3p, hsa-miR-6867-5p, hsa-miR-6872-5p, hsa-miR-6873-3p, hsa-miR-6878-5p, hsa-miR-6889-5p, hsa-miR-758-5p, hsa-miR-766-3p, hsa-miR-770-5p,
hsa-miR-7844-5p, hsa-miR-7851-3p, hsa-miR-8076, hsa-miR-9-3p, hsa-miR-9-5p, hsa-miR-92a-1-5p, hsa-miR-92a-2-5p, hsa-miR-93-5p, hsa-miR-98-3p
